Synaptic term: postsynaptic signaling pathway
Species: Homo sapiens
Database: SynGO
GO term: GO:0098926

Annotated genes (2):
- ARRB2 (arrestin beta 2): PMID 27886171 (intacttissue, patchclamp, knockout)
- NF1 (neurofibromin 1): PMID 24431436 (intacttissue, 2photon, patchclamp, fret, overexpression, antagonist)
